GO term: cytoskeletal regulatory protein binding
Species: Schizosaccharomyces pombe
Database: Gene Ontology annotations
Description: Binding to a protein involved in modulating the reorganization of the cytoskeleton.
Identifier: GO:0005519
Parent terms: is a cytoskeletal protein binding
Aspect: molecular function
Evidence codes: IEA electronic annotation

Genes annotated directly (1):
- bud6 (actin-interacting protein 3): enables, IEA
